Relations of Homo sapiens AK2 in curated interaction databases, through Pathway Commons

AK2 interacts with ABCC5 (BioGRID) [PMID 21988832]; ABCC6 (BioGRID) [PMID 21988832]; ABCE1 (BioGRID) [PMID 25659154]; ABHD11 (BioGRID) [PMID 31536960]; ACAA2 (BioGRID) [PMID 26344197, 31536960]; ACAT1 (BioGRID) [PMID 31536960]; ACO2 (BioGRID) [PMID 31536960]; ACOT7 (BioGRID) [PMID 35008187]; ACTR6 (IntAct) [PMID 17353931]; ADCY5 (IntAct/BioGRID) [PMID 30021884]; AFG3L2 (BioGRID) [PMID 26344197]; AGR2 (BioGRID) [PMID 30575818]; AIFM1 (IntAct/BioGRID) [PMID 28514442, 29568061, 33961781, 34079125]; AIMP2 (BioGRID) [PMID 35546148]; AK1 (BioGRID) [PMID 31536960]; AK3 (BioGRID) [PMID 31536960]; AK4 (BioGRID) [PMID 31536960]; ARHGAP24 (BioGRID) [PMID 36168627]; ATXN1 (IntAct) [PMID 32814053]; AURKB (IntAct/BioGRID) [PMID 32707033]; BAG1 (BioGRID) [PMID 34428256]; BAG3 (BioGRID) [PMID 23824909]; BAP1 (BioGRID) [PMID 35446349]; BCKDK (IntAct/BioGRID) [PMID 32707033]; BCL6 (BioGRID) [PMID 35008187].
AK2 interacts with BCOR (BioGRID) [PMID 26687479]; CAMK1 (IntAct/BioGRID) [PMID 32707033]; CCNF (BioGRID) [PMID 36114006]; CDC37 (BioGRID) [PMID 24981860]; CDK20 (IntAct/BioGRID) [PMID 32707033]; CDK4 (IntAct/BioGRID) [PMID 24981860]; CDKN2A (BioGRID) [PMID 24981860]; CDKN2B (BioGRID) [PMID 24981860]; CDKN2C (BioGRID) [PMID 24981860]; CDKN2D (BioGRID) [PMID 24981860]; CEP290 (IntAct/BioGRID) [PMID 26638075]; CFTR (IntAct) [PMID 36012204]; CHCHD4 (IntAct) [PMID 26387864]; COA4 (BioGRID) [PMID 31536960]; COPS5 (BioGRID) [PMID 31950832]; COX14 (IntAct/BioGRID) [PMID 29568061]; COX17 (BioGRID) [PMID 31536960]; CRIP1 (BioGRID) [PMID 26344197]; CRYZ (BioGRID) [PMID 31536960]; CTSB (BioGRID) [PMID 31536960]; CUL3 (IntAct/BioGRID) [PMID 21145461, 35563538]; DLD (IntAct/BioGRID) [PMID 22939629, 29128334]; DSP (BioGRID) [PMID 22939629]; DUT (BioGRID) [PMID 26344197]; EFTUD2 (BioGRID) [PMID 28515276].
AK2 interacts with EIF1B (IntAct) [PMID 17353931]; EMC1 (BioGRID) [PMID 27342126]; EPB41 (IntAct) [PMID 17353931]; ETFA (BioGRID) [PMID 31536960]; ETFB (BioGRID) [PMID 31536960]; FABP3 (BioGRID) [PMID 31536960]; FAHD1 (BioGRID) [PMID 31536960]; FSCN1 (BioGRID) [PMID 26344197]; FXN (BioGRID) [PMID 31536960]; GABARAPL2 (BioGRID) [PMID 31536960]; GH1 (IntAct) [PMID 17353931]; GIMAP8 (BioGRID) [PMID 31536960]; GLRX5 (BioGRID) [PMID 31536960]; GSK3A (BioGRID) [PMID 36736316]; GSK3B (BioGRID) [PMID 36736316]; GUK1 (BioGRID) [PMID 31536960]; HDAC6 (IntAct/BioGRID) [PMID 26496610]; HNF1A (BIND) [PMID 14988562]; HNF4A (BIND) [PMID 14988562]; HNRNPH1 (BioGRID) [PMID 26760575]; HOXB1 (BioGRID) [PMID 33961781]; HTRA2 (IntAct/BioGRID) [PMID 31617661]; HUWE1 (BioGRID) [PMID 25147182]; IDH1 (BioGRID) [PMID 22939629]; IKBKE (IntAct) [PMID 17353931].
AK2 interacts with IMMP1L (IntAct/BioGRID) [PMID 31617661]; IMMP2L (IntAct/BioGRID) [PMID 31617661]; IRAK1 (IntAct/BioGRID) [PMID 32707033]; JAK1 (BioGRID) [PMID 36736316]; JUN (IntAct) [PMID 25609649]; LACTB (IntAct/BioGRID) [PMID 31617661]; LACTB2 (BioGRID) [PMID 31536960]; LATS2 (IntAct/BioGRID) [PMID 32707033]; LRRK2 (IntAct/BioGRID) [PMID 31046837]; MAP2K7 (IntAct/BioGRID) [PMID 32707033]; MAP3K7 (IntAct/BioGRID) [PMID 32707033]; MAP9 (IntAct/BioGRID) [PMID 30021884]; MAPT (IntAct/BioGRID) [PMID 26496610]; MCC (IntAct) [PMID 17353931]; MEPCE (BioGRID) [PMID 17643375]; MRPL12 (BioGRID) [PMID 22939629]; MRPS7 (BioGRID) [PMID 26344197]; MSRB2 (BioGRID) [PMID 31536960]; MSRB3 (BioGRID) [PMID 31536960]; MTHFD2 (BioGRID) [PMID 31536960]; MTPN (BioGRID) [PMID 31536960]; MX2 (BioGRID) [PMID 31536960]; NAA40 (BioGRID) [PMID 33916271]; NANS (BioGRID) [PMID 35831314]; NCOA3 (BioGRID) [PMID 35831314].
AK2 interacts with NEK7 (IntAct/BioGRID) [PMID 32707033]; NIT2 (BioGRID) [PMID 31536960]; NME2 (IntAct/BioGRID) [PMID 17353931, 26344197]; NRBP2 (IntAct/BioGRID) [PMID 32707033]; NTRK1 (BioGRID) [PMID 25921289]; NUDT19 (BioGRID) [PMID 31536960]; NUP43 (BioGRID) [PMID 32344865]; OMA1 (IntAct/BioGRID) [PMID 31617661]; OPTN (BioGRID) [PMID 31723608]; OTUB1 (IntAct) [PMID 26752685]; PAK2 (IntAct) [PMID 17353931]; PARL (IntAct/BioGRID) [PMID 31617661]; PCNA (IntAct) [PMID 26030842]; PDHA1 (IntAct/BioGRID) [PMID 29128334]; PDK4 (IntAct/BioGRID) [PMID 32707033]; PDP1 (BioGRID) [PMID 31536960]; PECAM1 (IntAct) [PMID 32814053]; PKDCC (IntAct/BioGRID) [PMID 32707033]; PKM (BioGRID) [PMID 31536960]; PLGRKT (IntAct/BioGRID) [PMID 29568061]; PMAIP1 (BioGRID) [PMID 32913203]; PRDX5 (BioGRID) [PMID 31536960]; PRKACA (IntAct) [PMID 32814053]; PSAP (BioGRID) [PMID 31536960]; PSEN2 (IntAct) [PMID 32814053].
AK2 interacts with PTRHD1 (BioGRID) [PMID 31536960]; RACK1 (BioGRID) [PMID 26344197]; RAVER1 (BioGRID) [PMID 22939629]; RFESD (BioGRID) [PMID 35831314]; RIGI (BioGRID) [PMID 32513696]; RIPK4 (BioGRID) [PMID 26972000]; RPS6KA5 (IntAct/BioGRID) [PMID 32707033]; SAFB (BioGRID) [PMID 22939629]; SAR1B (BioGRID) [PMID 35271311]; SBF2 (IntAct/BioGRID) [PMID 27880917]; SCO1 (IntAct/BioGRID) [PMID 29568061]; SCYL2 (IntAct/BioGRID) [PMID 32707033]; SERPINH1 (IntAct) [PMID 32814053]; SFXN1 (IntAct/BioGRID) [PMID 29568061, 34079125]; SH3BGRL (BioGRID) [PMID 31536960]; SH3BGRL3 (BioGRID) [PMID 31536960]; SHBG (BIND/BioGRID/HPRD) [PMID 15862967]; SIGMAR1 (BioGRID) [PMID 26344197]; SLC25A12 (BioGRID) [PMID 32877691]; SLC25A3 (BioGRID) [PMID 33961781]; SLC25A51 (BioGRID) [PMID 32877691]; SMURF1 (BioGRID) [PMID 34662580]; SOD1 (IntAct/BioGRID) [PMID 26344197, 29128334]; STK35 (IntAct/BioGRID) [PMID 32707033]; SUMF2 (BioGRID) [PMID 31536960].
AK2 interacts with TCOF1 (BioGRID) [PMID 31536960]; TELO2 (BioGRID) [PMID 22939629]; TENT5C (BioGRID) [PMID 32963011]; TGFBR2 (IntAct) [PMID 32814053]; TGOLN2 (BioGRID) [PMID 35696571]; TKT (BioGRID) [PMID 26344197]; TMEM205 (BioGRID) [PMID 31536960]; TOR1AIP1 (BioGRID) [PMID 33961781]; TRAF6 (IntAct) [PMID 17353931]; TRAP1 (BioGRID) [PMID 26344197]; TRIM54 (BioGRID) [PMID 31391242]; TRIM67 (BioGRID) [PMID 36215168]; TSSK1B (IntAct/BioGRID) [PMID 32707033]; TSSK3 (IntAct/BioGRID) [PMID 32707033]; TUFM (BioGRID) [PMID 22939629]; TXN (BioGRID) [PMID 31536960]; TXN2 (BioGRID) [PMID 31536960]; TXNDC12 (BioGRID) [PMID 31536960]; U2AF2 (BioGRID) [PMID 26641092]; UBE2M (BioGRID) [PMID 28581483]; UPF1 (BioGRID) [PMID 35271311]; USP26 (IntAct/BioGRID) [PMID 30021884]; VCAM1 (IntAct) [PMID 22623428]; VIM (IntAct) [PMID 32814053]; YME1L1 (IntAct/BioGRID) [PMID 31617661].
AK2 interacts with ZRANB1 (BioGRID) [PMID 35944360].
AK2 is in a complex with CASP10 (CORUM) [PMID 17952061]; FADD (CORUM) [PMID 17952061].